Organism: Mus musculus
Source: miEAA, NPInter mature

microRNAs (4):
mmu-miR-1224-5p, mmu-miR-344-3p, mmu-miR-499-5p, mmu-miR-135a-1-3p

microRNA set: Ints9
